Organism: Escherichia coli K-12
Source: Gene Ontology annotations
Aspect: molecular function
Evidence codes: EXP inferred from experiment; IBA biological aspect of ancestor; IDA direct assay; IEA electronic annotation

Genes annotated directly (1):
- rdgB (dITP/XTP pyrophosphatase): enables, EXP PMID:12297000; IDA PMID:17976651; IBA; IEA

GO term: XTP diphosphatase activity
Catalysis of the reaction: XTP + H2O = XMP + H+ + diphosphate.
Identifier: GO:0036222
Synonyms: XTP pyrophosphohydrolase activity; XTPase activity
Parent terms: is a nucleoside triphosphate diphosphatase activity
